Organism: Danio rerio
Source: Alliance of Genome Resources disease annotations
Evidence codes: IEA electronic annotation

Associated genes (1):
- hbba2 (hemoglobin, beta adult 2): implicated via orthology, IEA based on HBB (Hsa)

Disease: mucormycosis
An opportunistic mycosis that results in fungal infection located in sinuses, located in brain, or located in lungs of immunocompromised people, has material basis in Mucorales molds.
Identifier: DOID:8485
Synonyms: disseminated mucormycosis; mucormycoses
Parent terms: is a opportunistic mycosis; is a Zygomycosis
